negative regulation of D-glucose transmembrane transport
Sus scrofa, Gene Ontology annotations

Any process that decreases the frequency, rate or extent of glucose transport across a membrane. Glucose transport is the directed movement of the hexose monosaccharide glucose into, out of or within a cell, or between cells, by means of some agent such as a transporter or pore.

Identifier: GO:0010829
Synonyms: negative regulation of glucose transmembrane transport
Parent terms: is a regulation of D-glucose transmembrane transport; is a negative regulation of transmembrane transport
Regulates: negatively regulates D-glucose transmembrane transport
Child terms with annotated genes: negative regulation of D-glucose import across plasma membrane (7)
Aspect: biological process
Evidence codes: IEA electronic annotation

Genes annotated directly (1):
- CTNND1 (catenin delta 1): involved in, IEA

Further genes annotated to more specific terms (7):
- APPL2 (adaptor protein, phosphotyrosine interacting with PH domain and leucine zipper 2)
- ENPP1 (ectonucleotide pyrophosphatase/phosphodiesterase 1)
- GDF1 (growth differentiation factor 1)
- GRB10 (growth factor receptor bound protein 10)
- GSK3A (glycogen synthase kinase 3 alpha)
- LEP (leptin)
- PID1 (phosphotyrosine interaction domain containing 1)
